Gene list: mitochondrial myopathy
Species: Homo sapiens
Database: Harmonizome dataset DISEASES Text-mining Gene-Disease Association Evidence Scores
Description: A myopathy that is characterized by mitochondrial dysfunction. (Human Disease Ontology, DOID_699)
Set type: disease
Association: gene-disease associations from automated text-mining of biomedical literature
Measurement: association by text-mining

Genes (228):
POLG, TWNK, SLC25A4, POLG2, NPTX2, RRM2B, DGUOK, SUCLA2, TK2, MTERF1, FASTKD2, PUS1, TFAM, NDUFA1, TYMP, FASTKD3, CS, FDX2, LARS2, MT-ATP8, ELOVL7, PUS3, KLHL17, MRPL43, FASTKD1,
FBXL4, MRPS16, TRMU, YARS2, RARS2, SFSWAP, NDUFA8, NDUFAF4, ACO2, UCN, GALNT9, PABPN1, MPV17, PC, DARS2, NDUFAF1, GFM1, PFKM, ACAD9, ISCU, CKMT2, NDUFAF2, COQ7, FARS2, NDC1,
SDF4, BCS1L, CKAP5, PYGB, PYGL, NDUFS8, TMEM126A, PYGM, CCT3, NDUFV1, CHML, TSFM, PPARGC1A, DNAH8, VDAC1, SPG7, NDUFS1, GDAP1, SURF1, CRAT, AMPD1, INS, TMEM70, RAB4A, COL4A1,
FES, DARS1, SOD2, ERCC8, COX10, LARS1, MB, MMP17, BTD, POLI, CTNNA2, NR2C2, SUCLG1, COX4I1, OPA1, VDAC2, DMD, COQ2, DNA2, EP400, COQ9, MSH5, AIFM1, MFN2, GAA,
GYS1, FGF21, MFF, PHB1, C1QTNF5, ATP5PO, ETFDH, GHRH, PPARG, HMGCL, ADD3, SAMD11, SOX6, OTC, GCG, PDCD5, HES4, NDUFS7, HSCB, IFI30, BPGM, PGAM2, COX5A, OPA3, PLCE1,
PGK1, PFKFB3, ULK1, SCO2, NRF1, CLN5, DLD, AIPL1, SLC16A1, ACADS, SLC16A4, EYA1, SIX2, PGAM1, HLA-DRB4, SLC16A3, HSPD1, NR2E3, TPP1, CALB1, TP53INP1, MUSK, NDUFS2, GFER, QDPR,
CKMT1B, TAFAZZIN, ROM1, LRBA, ECI1, ARHGEF12, ATXN7, PHGDH, CAT, DYNLT1, MYOD1, PINK1, PPIF, PLP1, CA8, CD2AP, ACTN4, ASS1, HK2, FOLR1, AHSG, TRPC6, FBP1, RNASE2, MMP1,
OGDH, XRCC6, BCKDHA, PTH, PTN, GOLPH3, IKBKG, NPHS2, PIDD1, ATIC, MTTP, MAP4, TAP1, GPX1, MMP14, F2R, MAP2, EPM2A, NDUFB11, MAG, NPHS1, RPGR, INA, SPAST, LAMA2,
SLC2A1, CSTB, INSR, ERBB3, FH, PTGDR, CLN3, WRN, TPO, RPE65, C1QBP, EEF1A1, NDUFS4, HLA-DQB1, CRYZ, WFS1, GDF15, HLA-DRB5, FUS, LOX, GH1, NPS, PNP, LRRK2, TNFSF10,
DCX, MGP, AKT1
